Gene set: GOBP_ESTABLISHMENT_OF_TISSUE_POLARITY
Species: Homo sapiens
Database: MSigDB 2026.2.Hs, GO biological process
Description: establishment of tissue polarity
Exact source: GO:0007164

Members (11):
SAPCD2, CELSR1, FUZ, VANGL2, WDR1, WDPCP, PKHD1, PAFAH1B1, BRSK1, INTU, BRSK2
